Organism: Candidozyma auris
Source: Gene Ontology annotations
Aspect: molecular function
Evidence codes: IEA electronic annotation

Genes annotated directly: enables, IEA (4):
B9J08_001929, B9J08_002274, B9J08_001241, B9J08_005564

GO term: L-lysine transmembrane transporter activity
Enables the transfer of L-lysine from one side of a membrane to the other. L-lysine is 2,6-diaminohexanoic acid.
Identifier: GO:0015189
Parent terms: is a basic amino acid transmembrane transporter activity; is a L-amino acid transmembrane transporter activity
